Organism: Homo sapiens
Source: LncTarD

Positively regulated targets (1):
- TP53 (tumor protein p53): Hepatocellular carcinoma, cell proliferation(+);apoptosis process(-); PMID 30169594

Negatively regulated targets (1):
- RELA (RELA proto-oncogene, NF-kB subunit): Hepatocellular carcinoma, transcriptional regulation, cell proliferation(+);apoptosis process(-); PMID 30169594

Regulator (lncRNA or gene): LINC000607
